Organism: Nakaseomyces glabratus CBS 138
Source: Gene Ontology annotations
Aspect: biological process
Evidence codes: IEA electronic annotation

Genes annotated directly (1):
- ERG7 (lanosterol synthase ERG7): acts upstream of or within, IEA

GO term: triterpenoid biosynthetic process
The chemical reactions and pathways resulting in the formation of triterpenoid compounds, terpenoids with six isoprene units.
Identifier: GO:0016104
Synonyms: triterpenoid anabolism; triterpenoid biosynthesis; triterpenoid formation; triterpenoid synthesis
Parent terms: is a triterpenoid metabolic process; is a terpenoid biosynthetic process
